# Episodic ataxia type 2 (disorder)

Organism: Homo sapiens
Source: DisGeNET, all sources
Class: Disease or Syndrome

Score 0.3 or more (1):
CACNA1A

Score below 0.1, mostly text-mined (12):
KCNA1, ATP1A2, CASP3, ATXN3, PRKN, PRKCSH, ATXN1, SCN1A, RNF138, MUL1, PRRT2, CBLL2

UMLS: C1720416
